Organism: Rattus norvegicus
Source: Gene Ontology annotations
Aspect: molecular function
Evidence codes: IBA biological aspect of ancestor; IEA electronic annotation; ISO sequence orthology; ISS sequence or structural similarity

Genes annotated directly (8):
- Naa10 (N(alpha)-acetyltransferase 10, NatA catalytic subunit): contributes to, IEA; ISO | enables, IEA; IBA; ISO
- Naa11 (N(alpha)-acetyltransferase 11, NatA catalytic subunit): enables, IEA; IBA; ISO
- Naa12 (N(alpha)-acetyltransferase 12, NatA catalytic subunit): enables, IEA; IBA
- Naa30 (N(alpha)-acetyltransferase 30, NatC catalytic subunit): enables, IEA; IBA; ISO
- Naa50 (N(alpha)-acetyltransferase 50, NatE catalytic subunit): enables, ISO
- Naa60 (N(alpha)-acetyltransferase 60, NatF catalytic subunit): enables, IEA; ISS; IBA; ISO
- Naa80 (N(alpha)-acetyltransferase 80, NatH catalytic subunit): enables, IBA; IEA; ISO
- Txnl4a (thioredoxin-like 4A): enables, IEA; IBA

Further genes annotated to more specific terms (3):
Nat9 Naa40 Naa20

GO term: protein-N-terminal amino-acid acetyltransferase activity
Catalysis of the reaction: acetyl-CoA + an N-terminal L-alpha-aminoacyl-[protein] = CoA + H+ + N-terminal Nalpha-acetyl-L-alpha-aminoacyl-[protein].
Identifier: GO:0004596
Synonyms: acetyl-CoA:peptide alpha-N-acetyltransferase activity; acetyl-CoA:peptide nalpha-acetyltransferase activity; nalpha-acetyltransferase activity; peptide alpha-N-acetyltransferase activity; protein N-terminal acetyltransferase activity
Parent terms: is a protein N-acetyltransferase activity
Child terms with annotated genes: protein-N-terminal-alanine acetyltransferase activity (2); protein N-terminal-methionine acetyltransferase activity (4); tubulin N-terminal-methionine acetyltransferase activity (1); protein N-terminal-serine acetyltransferase activity (3)
